Organism: Homo sapiens
Source: Enrichr library GeDiPNet 2023
Set type: genes associated with a disease
Resource: http://gedipnet.bicnirrh.res.in/

Genes (16):
- COL12A1 (collagen type XII alpha 1 chain)
- FKBP14 (FKBP prolyl isomerase 14)
- DSG4 (desmoglein 4)
- KRT81 (keratin 81)
- COL6A2 (collagen type VI alpha 2 chain)
- COL6A1 (collagen type VI alpha 1 chain)
- PSENEN (presenilin enhancer, gamma-secretase subunit)
- NLRP1 (NLR family pyrin domain containing 1)
- POFUT1 (protein O-fucosyltransferase 1)
- TRIP4 (thyroid hormone receptor interactor 4)
- COL6A3 (collagen type VI alpha 3 chain)
- KRT16 (keratin 16)
- KRT86 (keratin 86)
- KRT83 (keratin 83)
- TARS1 (threonyl-tRNA synthetase 1)
- MBTPS2 (membrane bound transcription factor peptidase, site 2)

Set: Phrynoderma
